Organism: Homo sapiens
Source: Gene Ontology annotations
Aspect: biological process
Evidence codes: IEA electronic annotation

Genes annotated directly (3):
- MGAM2 (maltase-glucoamylase 2 (putative)): involved in, IEA
- SI (sucrase-isomaltase): involved in, IEA
- MGAM (maltase-glucoamylase): involved in, IEA

Further genes annotated to more specific terms (2):
LCT, TREH

GO term: disaccharide catabolic process
The chemical reactions and pathways resulting in the breakdown of disaccharides, sugars composed of two monosaccharide units.
Identifier: GO:0046352
Synonyms: disaccharide breakdown; disaccharide catabolism; disaccharide degradation
Parent terms: is a disaccharide metabolic process; is a oligosaccharide catabolic process
Child terms with annotated genes: maltose catabolic process (1); sucrose catabolic process (1); lactose catabolic process (1); trehalose catabolic process (1); cellobiose catabolic process (1)
